LMO1 (LIM domain only 1) (part 3 of 3)
Homo sapiens, TFLink, small- and large-scale evidence

Targets, continued:
RCOR3, RCSD1, RDH10, RDH11, RDH13, RDH14, RDM1, RDX, RECK, RECQL, RECQL4, RECQL5, REEP2, REEP4, REEP5, REEP6, REL, RELA, RELCH, RELL2, RELT, REN, REPIN1, RERE, RESF1,
REST, RETN, RETNLB, RETREG1, RETREG2, REV3L, REX1BD, REXO1, REXO2, REXO4, RFC2, RFC3, RFC4, RFC5, RFESD, RFFL, RFK, RFLNA, RFNG, RFT1, RFTN1, RFWD3, RFX1, RFX2, RFX3,
RFX7, RFX8, RFXANK, RFXAP, RGCC, RGL1, RGL2, RGL4, RGP1, RGS10, RGS12, RGS14, RGS16, RGS18, RGS2, RGS3, RGS5, RGS9, RHBDD2, RHBDF1, RHCE, RHEB, RHEBL1, RHEX, RHNO1,
RHOA, RHOBTB2, RHOC, RHOF, RHOH, RHOQ, RHOT1, RHOT2, RHPN1, RIBC1, RIC1, RIC8A, RIC8B, RIGI, RILP, RILPL1, RILPL2, RIMKLB, RIMOC1, RIN3, RING1, RINL, RIOK1, RIOK2, RIOK3,
RIOX1, RIOX2, RIPK1, RIPK4, RIPOR1, RIPOR2, RIT1, RLF, RLIG1, RMC1, RMDN1, RMDN3, RMI1, RMND1, RMND5A, RMND5B, RNASEH2A, RNASEH2C, RNASEK, RNASEK-C17orf49, RND1, RNF10, RNF103, RNF11, RNF113A,
RNF115, RNF121, RNF122, RNF123, RNF125, RNF126, RNF13, RNF138, RNF139, RNF14, RNF141, RNF144A, RNF145, RNF146, RNF149, RNF166, RNF167, RNF168, RNF169, RNF170, RNF181, RNF186, RNF19A, RNF20, RNF213,
RNF214, RNF215, RNF216, RNF220, RNF222, RNF227, RNF24, RNF25, RNF26, RNF31, RNF34, RNF38, RNF4, RNF40, RNF41, RNF43, RNF44, RNF5, RNF6, RNF7, RNF8, RNFT1, RNFT2, RNGTT, RNPC3,
RNPEP, RNPEPL1, RNPS1, RO60, ROBO3, ROCK1, ROCK2, ROGDI, ROMO1, RORA, RP2, RPA1, RPA2, RPA3, RPAP1, RPAP2, RPE, RPF1, RPF2, RPGRIP1L, RPH3AL, RPL10A, RPL11, RPL12, RPL13,
RPL14, RPL15, RPL17, RPL17-C18orf32, RPL18, RPL18A, RPL19, RPL21, RPL22, RPL22L1, RPL23, RPL23A, RPL24, RPL26, RPL26L1, RPL27, RPL28, RPL29, RPL3, RPL30, RPL31, RPL34, RPL35, RPL36, RPL36A,
RPL36A-HNRNPH2, RPL36AL, RPL37, RPL37A, RPL38, RPL39, RPL4, RPL5, RPL6, RPL7, RPL7A, RPL7L1, RPL8, RPL9, RPLP1, RPLP2, RPN1, RPP21, RPP25L, RPP30, RPP38, RPP40, RPRD1A, RPRD1B, RPRD2,
RPS10, RPS10-NUDT3, RPS12, RPS14, RPS15, RPS15A, RPS16, RPS17, RPS19, RPS19BP1, RPS2, RPS21, RPS23, RPS24, RPS26, RPS27, RPS27A, RPS27L, RPS28, RPS29, RPS3, RPS4X, RPS5, RPS6, RPS6KA1,
RPS6KA4, RPS6KB2, RPS7, RPS8, RPS9, RPSA, RPTOR, RPUSD1, RPUSD3, RPUSD4, RRAGA, RRAGB, RRM2, RRN3, RRP1, RRP12, RRP15, RRP1B, RRP7A, RRP8, RRP9, RRS1, RSAD1, RSAD2, RSBN1,
RSBN1L, RSF1, RSL1D1, RSL24D1, RSPH1, RSPH14, RSRC2, RSRP1, RTCA, RTCB, RTEL1, RTEL1-TNFRSF6B, RTF1, RTF2, RTKN, RTKN2, RTL10, RTL6, RTN2, RTN3, RTN4, RTN4R, RTN4RL1, RTRAF, RUBCN,
RUBCNL, RUFY2, RUFY3, RUFY4, RUNDC1, RUNDC3A, RUNX1, RUNX2, RUNX3, RUSC1, RUVBL2, RWDD1, RWDD2A, RWDD2B, RWDD3, RWDD4, RXYLT1, RYK, S100A10, S100A11, S100A5, S100B, S100Z, S1PR1, SAAL1,
SAC3D1, SACK1D, SACK1H, SACM1L, SACS, SAE1, SALL2, SAMD11, SAMD13, SAMD15, SAMD3, SAMD4B, SAMD8, SAMD9, SAMM50, SAMSN1, SANBR, SAP130, SAP18, SAP30, SAP30BP, SAP30L, SAPCD2, SAR1A, SAR1B,
SARAF, SARDH, SARM1, SARS1, SARS2, SART1, SART3, SASH3, SASS6, SAT2, SATB1, SAXO1, SAXO2, SAXO6, SBDS, SBF1, SBK1, SBNO2, SC5D, SCAF1, SCAF11, SCAF4, SCAF8, SCAI, SCAMP1,
SCAMP2, SCAMP3, SCAMP4, SCAMP5, SCAND1, SCAP, SCAPER, SCARB1, SCARB2, SCD, SCD5, SCFD1, SCFD2, SCG2, SCLT1, SCLY, SCMH1, SCML4, SCN2A, SCN3A, SCN4B, SCN8A, SCNM1, SCO1, SCOC,
SCP2, SCPEP1, SCRIB, SCRN1, SCRN2, SCRN3, SCYL1, SCYL3, SDAD1, SDCBP, SDCCAG8, SDE2, SDF4, SDHA, SDHAF1, SDHAF2, SDHAF3, SDHAF4, SDHB, SDHC, SDHD, SEC13, SEC14L1, SEC14L2, SEC16A,
SEC22A, SEC22B, SEC22C, SEC23A, SEC23IP, SEC24C, SEC24D, SEC31A, SEC31B, SEC61A2, SEC61G, SEC62, SEC63, SECISBP2, SECISBP2L, SECTM1, SEL1L, SELENOF, SELENOH, SELENOS, SELENOW, SELL, SELPLG, SEMA3F, SEMA3G,
SEMA4A, SEMA4B, SEMA4D, SEMA4F, SEMA4G, SEMA5B, SEMA6C, SEMA7A, SENP2, SENP5, SENP7, SEPHS1, SEPTIN1, SEPTIN11, SEPTIN2, SEPTIN5, SEPTIN6, SEPTIN9, SERAC1, SERBP1, SERGEF, SERINC1, SERINC3, SERINC4, SERINC5,
SERPINB8, SERPINE1, SERPINE2, SERPINH1, SERPINI1, SERTAD1, SERTAD2, SERTAD3, SESN1, SESN2, SET, SETD1A, SETD1B, SETD2, SETD3, SETD4, SETD5, SETDB1, SETDB2, SETX, SEZ6, SF1, SF3A1, SF3A3, SF3B1,
SF3B4, SF3B5, SF3B6, SFMBT1, SFPQ, SFSWAP, SFT2D1, SFT2D2, SFT2D3, SFTA2, SFXN1, SFXN3, SFXN5, SGCB, SGK1, SGK3, SGO2, SGPL1, SGPP1, SGTA, SH2B1, SH2D2A, SH2D3C, SH2D5, SH2D6,
SH2D7, SH3BGR, SH3BGRL3, SH3BP1, SH3BP2, SH3GL1, SH3GLB2, SH3KBP1, SH3TC1, SH3YL1, SHANK1, SHARPIN, SHB, SHBG, SHC4, SHCBP1, SHF, SHISA2, SHISA5, SHKBP1, SHLD1, SHLD3, SHMT2, SHOC2, SHPK,
SHPRH, SIAE, SIAH1, SIDT1, SIDT2, SIGIRR, SIGLEC15, SIGLEC6, SIGLECL1, SIK2, SIKE1, SIL1, SIN3A, SIN3B, SIPA1, SIPA1L1, SIPA1L3, SIRAL1, SIRPB1, SIRPG, SIRT1, SIRT2, SIRT3, SIRT4, SIRT5,
SIRT6, SIRT7, SIVA1, SIX5, SKA1, SKA2, SKA3, SKI, SKIC2, SKIC3, SKIC8, SKIL, SKP1, SKP2, SLA, SLA2, SLAIN1, SLAIN2, SLAMF8, SLC10A3, SLC11A2, SLC12A2, SLC12A4, SLC12A5, SLC12A6,
SLC12A7, SLC14A1, SLC15A4, SLC16A1, SLC16A10, SLC16A13, SLC16A3, SLC16A7, SLC19A1, SLC19A2, SLC1A4, SLC1A5, SLC20A1, SLC22A11, SLC22A14, SLC22A23, SLC22A4, SLC22A5, SLC23A1, SLC24A1, SLC24A4, SLC25A1, SLC25A10, SLC25A11, SLC25A12,
SLC25A15, SLC25A16, SLC25A17, SLC25A20, SLC25A21, SLC25A23, SLC25A24, SLC25A25, SLC25A26, SLC25A29, SLC25A3, SLC25A32, SLC25A33, SLC25A35, SLC25A37, SLC25A38, SLC25A39, SLC25A4, SLC25A40, SLC25A42, SLC25A44, SLC25A45, SLC25A46, SLC25A5, SLC25A51,
SLC26A11, SLC26A6, SLC27A1, SLC27A5, SLC29A1, SLC29A2, SLC29A3, SLC2A1, SLC2A11, SLC2A13, SLC2A3, SLC2A4, SLC2A6, SLC2A8, SLC2A9, SLC30A4, SLC30A5, SLC30A6, SLC30A7, SLC30A9, SLC34A2, SLC35A1, SLC35A2, SLC35A3, SLC35A4,
SLC35A5, SLC35B1, SLC35B4, SLC35C1, SLC35D4, SLC35E1, SLC35E4, SLC35F2, SLC35F5, SLC35F6, SLC35G1, SLC35G2, SLC36A1, SLC36A4, SLC37A1, SLC37A3, SLC38A1, SLC38A10, SLC38A12, SLC38A2, SLC38A3, SLC38A6, SLC38A8, SLC38A9, SLC39A1,
SLC39A11, SLC39A13, SLC39A3, SLC39A4, SLC39A6, SLC39A8, SLC3A2, SLC40A1, SLC41A1, SLC41A3, SLC43A1, SLC43A2, SLC43A3, SLC44A1, SLC44A2, SLC45A4, SLC46A3, SLC48A1, SLC49A4, SLC4A11, SLC4A1AP, SLC4A2, SLC4A5, SLC4A8, SLC50A1,
SLC52A2, SLC5A3, SLC60A2, SLC61A1, SLC66A1, SLC66A2, SLC67A1, SLC67A2, SLC68A1, SLC6A20, SLC6A6, SLC71A1, SLC71A3P, SLC7A11, SLC7A5, SLC7A6, SLC7A6OS, SLC7A7, SLC7A8, SLC8A2, SLC8B1, SLC9A6, SLC9A7, SLC9A8, SLC9A9,
SLC9B1, SLC9D1, SLCO4A1, SLF1, SLFN11, SLFN5, SLIRP, SLIT1, SLK, SLU7, SLX4, SLX4IP, SLX9, SMAD2, SMAD3, SMAD5, SMAGP, SMAP1, SMAP2, SMARCA2, SMARCA5, SMARCAD1, SMARCB1, SMARCC2, SMARCD1,
SMARCD2, SMARCD3, SMC1A, SMC3, SMC5, SMC6, SMCHD1, SMCO4, SMCR8, SMDT1, SMG6, SMG7, SMG8, SMG9, SMIM10L1, SMIM10L2A, SMIM10L2B, SMIM12, SMIM13, SMIM14, SMIM15, SMIM20, SMIM24, SMIM26, SMIM30,
SMIM36, SMIM7, SMKR1, SMNDC1, SMO, SMOC1, SMPD1, SMPD2, SMPD3, SMPD4, SMTN, SMU1, SMUG1, SMURF1, SMURF2, SMYD2, SMYD3, SMYD4, SMYD5, SNAP23, SNAP29, SNAP47, SNAPC1, SNAPC2, SNAPC3,
SNAPC4, SNAPC5, SNAPIN, SNF8, SNIP1, SNN, SNPH, SNRK, SNRNP200, SNRNP25, SNRNP27, SNRNP40, SNRNP48, SNRNP70, SNRPA1, SNRPB, SNRPB2, SNRPC, SNRPD1, SNRPD2, SNRPD3, SNRPE, SNRPF, SNRPG, SNRPN,
SNTB2, SNTG2, SNU13, SNUPN, SNURF, SNW1, SNX1, SNX10, SNX11, SNX13, SNX15, SNX16, SNX17, SNX18, SNX19, SNX2, SNX20, SNX25, SNX29, SNX3, SNX30, SNX4, SNX8, SOAT1, SOAT2,
SOBP, SOCS1, SOCS2, SOCS6, SOCS7, SOD1, SOD2, SON, SORBS1, SORBS2, SORBS3, SORD, SOS1, SOS2, SOX7, SP1, SP100, SP110, SP140L, SP2, SP3, SP4, SPA17, SPACA5, SPACA6,
SPACA9, SPAG16, SPAG4, SPAG5, SPAG6, SPAG8, SPAG9, SPARC, SPATA13, SPATA17, SPATA20, SPATA2L, SPATA33, SPATA4, SPATA7, SPC24, SPCS1, SPCS3, SPDL1, SPDYC, SPECC1, SPECC1L, SPEG, SPEN, SPESP1,
SPG11, SPG21, SPG7, SPHK1, SPHK2, SPICE1, SPIDR, SPIN2B, SPINDOC, SPINK2, SPINK4, SPINT2, SPMIP4, SPNS1, SPNS2, SPNS3, SPOCD1, SPON2, SPOPL, SPOUT1, SPP1, SPPL2A, SPPL2B, SPPL3, SPR,
SPRED1, SPRING, SPRTN, SPRY1, SPRY4, SPRYD3, SPRYD4, SPRYD7, SPSB1, SPSB2, SPSB4, SPTAN1, SPTB, SPTBN4, SPTLC1, SPTSSA, SPTY2D1, SQLE, SQOR, SQSTM1, SRA1, SRBD1, SRC, SRCAP, SRD5A1,
SRD5A3, SREBF1, SREBF2, SREK1IP1, SRF, SRFBP1, SRGAP3, SRGN, SRI, SRP14, SRP19, SRP72, SRP9, SRPK1, SRPK2, SRPRA, SRPRB, SRR, SRRM1, SRRM3, SRRM5, SRRT, SRSF1, SRSF10, SRSF11,
SRSF4, SRSF5, SRSF6, SRSF7, SRSF9, SRXN1, SS18, SS18L2, SSBP1, SSBP2, SSBP3, SSBP4, SSH1, SSH2, SSNA1, SSR2, SSR3, SSR4, SSRP1, ST13, ST20, ST3GAL1, ST3GAL2, ST3GAL3, ST3GAL4,
ST3GAL5, ST6GAL1, ST6GALNAC6, ST8SIA1, ST8SIA4, STAC2, STAC3, STAG2, STAG3, STAM, STAMBP, STAMBPL1, STAP1, STAP2, STARD10, STARD3, STARD5, STARD7, STARD9, STAT1, STAT2, STAT3, STAT5A, STAT5B, STAT6,
STATH, STAU1, STAU2, STC2, STIM1, STIM2, STIMATE, STIMATE-MUSTN1, STING1, STIP1, STK10, STK11, STK11IP, STK16, STK17A, STK17B, STK24, STK26, STK3, STK32C, STK36, STK38L, STK4, STKLD1, STMN1,
STMN3, STMP1, STOM, STOML1, STOML2, STOX1, STPG1, STRA6, STRADA, STRAP, STRIP1, STRN, STRN4, STT3B, STUB1, STX10, STX12, STX16, STX16-NPEPL1, STX17, STX18, STX1A, STX2, STX3, STX4,
STX7, STX8, STXBP1, STXBP2, STXBP3, STXBP4, STXBP5, STXBP5L, STYK1, STYX, STYXL1, SUB1, SUCLA2, SUCLG1, SUCLG2, SUDS3, SUGP2, SUGT1, SULF2, SULT1A1, SULT1B1, SULT6B1, SUMF1, SUMF2, SUMO1,
SUMO2, SUMO3, SUN1, SUN2, SUPT16H, SUPT20H, SUPT3H, SUPT4H1, SUPT5H, SUPT7L, SUPV3L1, SURF1, SURF2, SURF4, SURF6, SUSD1, SUSD4, SUSD6, SUV39H1, SUV39H2, SUZ12, SV2A, SV2B, SVBP, SVIL,
SVIP, SVOPL, SYCE1L, SYCE2, SYCE3, SYCP2, SYDE2, SYF2, SYMPK, SYNCRIP, SYNE1, SYNE2, SYNGAP1, SYNGR2, SYNGR3, SYNGR4, SYNJ2, SYNPO, SYNPO2L, SYNRG, SYP, SYPL1, SYS1, SYS1-DBNDD2, SYT11,
SYT3, SYT5, SYT7, SYTL1, SYTL3, SYVN1, SZRD1, TAB1, TAB2, TACC1, TACC3, TACO1, TADA1, TADA2B, TADA3, TAF1, TAF10, TAF11, TAF12, TAF13, TAF15, TAF1A, TAF1B, TAF1C, TAF1D,
TAF2, TAF3, TAF4, TAF4B, TAF5, TAF5L, TAF6, TAF7, TAF8, TAF9, TAF9B, TAFA2, TAGAP, TAGLN2, TAL1, TALDO1, TAMALIN, TAMM41, TANC1, TANGO2, TAOK1, TAOK2, TAOK3, TAP1, TAP2,
TAPBP, TAPT1, TARDBP, TARS1, TARS2, TARS3, TAS1R1, TAS2R14, TASP1, TATDN1, TATDN2, TATDN3, TAX1BP1, TAX1BP3, TBC1D10A, TBC1D10C, TBC1D13, TBC1D14, TBC1D15, TBC1D16, TBC1D17, TBC1D2, TBC1D20, TBC1D22A, TBC1D22B,
TBC1D23, TBC1D24, TBC1D2B, TBC1D31, TBC1D32, TBC1D4, TBC1D5, TBC1D7, TBC1D8, TBC1D9B, TBCC, TBCCD1, TBCD, TBCE, TBCK, TBL1X, TBL1XR1, TBL2, TBL3, TBP, TBPL1, TBX1, TBX21, TBX6, TC2N,
TCAF1, TCAIM, TCEA1, TCEA2, TCEANC, TCF12, TCF19, TCF25, TCF3, TCF7, TCF7L2, TCFL5, TCOF1, TCP1, TCP11L2, TCTA, TCTN1, TDP1, TDP2, TDRD3, TDRD7, TDRD9, TDRKH, TEAD3, TECPR1,
TECPR2, TECR, TEDC1, TEDC2, TEF, TEFM, TEKT5, TEN1, TENT2, TENT4A, TEP1, TEPSIN, TERF1, TERF2, TESC, TESK1, TESMIN, TESPA1, TET2, TET3, TEX10, TEX14, TEX2, TEX22, TEX261,
TEX264, TEX30, TEX9, TFAM, TFAP4, TFB2M, TFCP2, TFDP1, TFDP2, TFE3, TFEB, TFG, TFIP11, TFPI, TFPT, TFRC, TG, TGDS, TGFA, TGFB1, TGFBR1, TGFBR3, TGFBR3L, TGIF2, TGOLN2,
THADA, THAP1, THAP11, THAP12, THAP2, THAP3, THAP4, THAP5, THAP6, THAP7, THAP8, THAP9, THBS3, THEM6, THEMIS, THG1L, THNSL1, THOC5, THOC6, THOP1, THRA, THTPA, THUMPD1, THUMPD3, THY1,
TIAL1, TIAM1, TICAM1, TICAM2, TICRR, TIFA, TIGAR, TIGD2, TIGD3, TIGD4, TIGD5, TIGD6, TIMCC, TIMM10, TIMM10B, TIMM13, TIMM17A, TIMM17B, TIMM21, TIMM22, TIMM23, TIMM23B, TIMM29, TIMM44, TIMM50,
TIMM8B, TIMMDC1, TIMP1, TIMP2, TINF2, TIPARP, TIPE1, TIPIN, TIPRL, TJAP1, TJP2, TJP3, TK1, TK2, TKFC, TKT, TKTL1, TLCD1, TLCD3B, TLE1, TLE3, TLE4, TLE5, TLE6, TLK2,
TLN1, TLN2, TLR1, TLR5, TLR6, TLR9, TLX2, TM2D1, TM2D3, TM4SF5, TM7SF2, TM9SF1, TM9SF3, TM9SF4, TMA7, TMBIM1, TMBIM4, TMBIM6, TMC6, TMC8, TMCC1, TMCC2, TMCC3, TMCO1, TMCO2,
TMCO6, TMED1, TMED10, TMED2, TMED3, TMED4, TMED5, TMED7, TMED8, TMED9, TMEFF1, TMEM101, TMEM102, TMEM106A, TMEM107, TMEM11, TMEM115, TMEM120A, TMEM120B, TMEM121, TMEM123, TMEM126A, TMEM126B, TMEM127, TMEM128,
TMEM129, TMEM131, TMEM134, TMEM135, TMEM138, TMEM143, TMEM147, TMEM14A, TMEM14B, TMEM14C, TMEM156, TMEM158, TMEM160, TMEM161A, TMEM161B, TMEM164, TMEM167A, TMEM167B, TMEM168, TMEM169, TMEM170A, TMEM170B, TMEM175, TMEM177, TMEM179B,
TMEM182, TMEM183A, TMEM184A, TMEM184B, TMEM184C, TMEM185B, TMEM186, TMEM192, TMEM198, TMEM200A, TMEM201, TMEM205, TMEM208, TMEM214, TMEM217, TMEM218, TMEM219, TMEM223, TMEM229B, TMEM230, TMEM231, TMEM232, TMEM234, TMEM237, TMEM242,
TMEM243, TMEM245, TMEM247, TMEM248, TMEM25, TMEM253, TMEM256, TMEM256-PLSCR3, TMEM258, TMEM259, TMEM260, TMEM263, TMEM267, TMEM33, TMEM35B, TMEM38A, TMEM38B, TMEM39A, TMEM39B, TMEM41A, TMEM41B, TMEM42, TMEM43, TMEM44, TMEM50A,
TMEM50B, TMEM53, TMEM60, TMEM63A, TMEM63B, TMEM64, TMEM65, TMEM69, TMEM70, TMEM71, TMEM80, TMEM86A, TMEM87B, TMEM8B, TMEM9, TMEM91, TMEM94, TMEM97, TMF1, TMIGD2, TMOD2, TMOD3, TMPO, TMPPE, TMSB10,
TMSB4X, TMT1A, TMTC2, TMTC3, TMTC4, TMUB1, TMX2, TMX3, TNFAIP3, TNFRSF10A, TNFRSF11A, TNFRSF12A, TNFRSF14, TNFRSF19, TNFRSF1A, TNFRSF21, TNFRSF4, TNFSF12, TNFSF8, TNFSF9, TNIK, TNIP1, TNIP2, TNK1, TNK2,
TNKS, TNNT1, TNNT3, TNPO2, TNPO3, TNRC6B, TNRC6C, TNS4, TOB1, TOB2, TOE1, TOM1, TOM1L2, TOMM20, TOMM22, TOMM34, TOMM40L, TOMM5, TOMM6, TOMM7, TONSL, TOP1, TOP1MT, TOP2A, TOP2B,
TOP3A, TOP3B, TOP6BL, TOPBP1, TOR1A, TOR1AIP1, TOR1AIP2, TOR1B, TOR2A, TOX, TP53, TP53BP1, TP53BP2, TP53I11, TP53I13, TP53INP2, TP53TG5, TPCN1, TPCN2, TPD52, TPD52L2, TPGS2, TPI1, TPK1, TPM1,
TPM2, TPM3, TPMT, TPP1, TPR, TPRA1, TPRG1, TPRG1L, TPRKB, TPRN, TPST2, TPT1, TRA2A, TRA2B, TRABD, TRABD2A, TRADD, TRAF1, TRAF3IP2, TRAF3IP3, TRAF4, TRAF6, TRAF7, TRAFD1, TRAIP,
TRAK1, TRAK2, TRAM2, TRAP1, TRAPPC1, TRAPPC10, TRAPPC11, TRAPPC12, TRAPPC13, TRAPPC14, TRAPPC2, TRAPPC2B, TRAPPC3, TRAPPC5, TRAPPC9, TRAT1, TRAV12-2, TRAV12-3, TRAV14DV4, TRAV17, TRBC2, TRBJ1-1, TRBJ1-2, TRBJ2-1, TRBJ2-2,
TRBV13, TRBV27, TRBV7-3, TREML2, TREML4, TRERF1, TREX1, TRIAP1, TRIB1, TRIB2, TRIM11, TRIM13, TRIM14, TRIM16, TRIM21, TRIM23, TRIM24, TRIM25, TRIM26, TRIM27, TRIM28, TRIM3, TRIM32, TRIM33, TRIM34,
TRIM35, TRIM36, TRIM37, TRIM38, TRIM4, TRIM41, TRIM47, TRIM5, TRIM52, TRIM56, TRIM62, TRIM65, TRIM69, TRIO, TRIOBP, TRIP10, TRIP11, TRIP13, TRIP4, TRIQK, TRIR, TRIT1, TRMO, TRMT1, TRMT10A,
TRMT11, TRMT112, TRMT13, TRMT2A, TRMT2B, TRMT44, TRMT5, TRMT6, TRMT61A, TRMT61B, TRMU, TRNAU1AP, TRNT1, TROAP, TRPA1, TRPC1, TRPC4AP, TRPM2, TRPM8, TRPV5, TRUB1, TSC1, TSC2, TSC22D1, TSC22D4,
TSEN15, TSEN2, TSEN34, TSFM, TSG101, TSGA10, TSHZ1, TSLIG2, TSLIG3A, TSLIG3B, TSLIG3C, TSLP, TSNARE1, TSNAX, TSNAX-DISC1, TSNAXIP1, TSPAN1, TSPAN10, TSPAN13, TSPAN14, TSPAN15, TSPAN17, TSPAN2, TSPAN3, TSPAN32,
TSPAN4, TSPAN5, TSPAN9, TSPYL1, TSPYL2, TSPYL4, TSPYL5, TSR2, TSR3, TSSC4, TSSK3, TSSK6, TSTD1, TSTD2, TTBK1, TTBK2, TTC1, TTC13, TTC16, TTC17, TTC23, TTC24, TTC28, TTC31, TTC33,
TTC38, TTC39B, TTC4, TTC7A, TTC7B, TTC8, TTC9, TTC9C, TTF1, TTF2, TTI1, TTI2, TTK, TTL, TTLL1, TTLL11, TTLL12, TTLL4, TTLL5, TTLL6, TTPAL, TTYH3, TUBA1A, TUBA1B, TUBA1C,
TUBA4A, TUBA4B, TUBB2A, TUBE1, TUBG2, TUBGCP3, TUBGCP4, TUBGCP5, TUBGCP6, TUFM, TULP3, TUSC2, TUT1, TUT4, TUT7, TVP23B, TWF2, TWNK, TWSG1, TXK, TXLNA, TXLNB, TXLNG, TXN, TXN2,
TXNDC11, TXNDC12, TXNDC15, TXNDC16, TXNDC17, TXNDC5, TXNDC9, TXNIP, TXNL1, TXNL4A, TXNRD1, TXNRD2, TXNRD3, TYK2, TYRO3, TYSND1, TYW1B, TYW2, TYW5, TZMP1, U2AF1L4, U2AF2, U2SURP, UACA, UAP1L1,
UBA1, UBA2, UBA3, UBA5, UBA52, UBA6, UBA7, UBAC1, UBAC2, UBALD1, UBALD2, UBAP1, UBAP2, UBAP2L, UBASH3A, UBASH3B, UBB, UBC, UBE2A, UBE2D1, UBE2D2, UBE2D3, UBE2D4, UBE2E1, UBE2E2,
UBE2F, UBE2F-SCLY, UBE2G1, UBE2G2, UBE2H, UBE2I, UBE2J2, UBE2K, UBE2L3, UBE2L5, UBE2L6, UBE2M, UBE2O, UBE2Q2, UBE2S, UBE2V1, UBE2W, UBE2Z, UBE3B, UBE3C, UBE4A, UBE4B, UBFD1, UBIAD1, UBL3,
UBL4A, UBL7, UBLCP1, UBN1, UBN2, UBOX5, UBP1, UBQLN2, UBR1, UBR2, UBR3, UBR4, UBR5, UBR7, UBTD1, UBTF, UBXN1, UBXN10, UBXN11, UBXN2A, UBXN2B, UBXN4, UBXN6, UBXN7, UCHL3,
UCHL5, UCK1, UCP2, UEVLD, UFC1, UFD1, UFL1, UFM1, UFSP1, UFSP2, UGCG, UGDH, UGGT1, UGP2, UHMK1, UHRF2, UIMC1, ULBP1, ULBP2, ULK1, ULK3, ULK4, UMAD1, UMODL1, UMPS,
UNC119, UNC119B, UNC13A, UNC13D, UNC45A, UNC50, UNC5A, UNC5B, UNC79, UNC93B1, UNG, UNKL, UPF1, UPF2, UPF3A, UPF3B, UPK3BL1, UPP1, UPP2, UPRT, UQCC1, UQCC2, UQCC3, UQCC4, UQCC5,
UQCC6, UQCR10, UQCR11, UQCRB, UQCRC1, UQCRH, UQCRQ, URB1, URB2, URGCP, URGCP-MRPS24, URI1, URM1, UROS, USB1, USE1, USF1, USO1, USP1, USP10, USP11, USP15, USP16, USP18, USP19,
USP2, USP20, USP21, USP22, USP24, USP25, USP28, USP3, USP30, USP31, USP33, USP34, USP35, USP36, USP38, USP39, USP4, USP43, USP44, USP45, USP48, USP5, USP54, USP6NL, USP7,
USP9X, USPL1, UST, UTP11, UTP14A, UTP15, UTP18, UTP20, UTP23, UTP25, UTP4, UTP6, UTRN, UXS1, VAC14, VAMP1, VAMP2, VAMP3, VAMP5, VAMP7, VAMP8, VANGL1, VAPA, VAPB, VARS1,
VARS2, VASH1, VASH2, VASP, VAT1, VAV1, VAV2, VAV3, VAX2, VCF1, VCL, VCP, VCPIP1, VCPKMT, VDAC1, VDAC2, VDAC3, VEGFA, VEGFB, VEZT, VGF, VGLL4, VHL, VILL, VIM,
VIPAS39, VIPR1, VIPR2, VIRMA, VKORC1, VKORC1L1, VLDLR, VMA12, VMA22, VMAC, VMP1, VOPP1, VPREB1, VPS11, VPS13B, VPS13D, VPS16, VPS18, VPS25, VPS26B, VPS26C, VPS28, VPS33A, VPS33B, VPS36,
VPS37A, VPS37B, VPS37D, VPS39, VPS41, VPS45, VPS4A, VPS4B, VPS50, VPS51, VPS53, VPS72, VPS8, VRTN, VSIG10, VSIG10L, VSIR, VSX1, VTA1, VTI1A, VTN, VWA5A, VWA8, WAPL, WARS1,
WARS2, WAS, WASF2, WASF3, WASHC2A, WASHC3, WASHC4, WASHC5, WASL, WBP11, WBP1L, WBP2, WDCP, WDFY1, WDFY2, WDFY4, WDR1, WDR11, WDR12, WDR17, WDR18, WDR19, WDR20, WDR24, WDR25,
WDR26, WDR27, WDR3, WDR31, WDR33, WDR36, WDR37, WDR38, WDR4, WDR41, WDR43, WDR44, WDR45, WDR45B, WDR46, WDR47, WDR48, WDR5, WDR53, WDR54, WDR55, WDR59, WDR5B, WDR6, WDR62,
WDR70, WDR73, WDR74, WDR76, WDR77, WDR81, WDR82, WDR83, WDR83OS, WDR87, WDR89, WDR90, WDSUB1, WFDC3, WFS1, WHAMM, WHRN, WIPF1, WIPI1, WIPI2, WIZ, WNK1, WNT10A, WRAP53, WRAP73,
WRNIP1, WSB1, WSB2, WTAP, WWOX, WWTR1, XAB2, XAF1, XBP1, XIRP2, XKR5, XKR7, XPA, XPC, XPNPEP1, XPNPEP3, XPO1, XPO4, XPO6, XPO7, XPOT, XPR1, XRCC1, XRCC2, XRCC3,
XRCC4, XRCC6, XRN1, XRN2, XTBD1, XXYLT1, XYLB, XYLT1, XYLT2, YAE1, YAF2, YARS1, YARS2, YBEY, YBX1, YBX3, YDJC, YEATS2, YIF1A, YIF1B, YIPF2, YIPF3, YIPF4, YIPF6, YIPF7,
YJU2, YJU2B, YKT6, YLPM1, YME1L1, YOD1, YPEL1, YPEL4, YRDC, YTHDC1, YTHDC2, YTHDF2, YTHDF3, YWHAB, YWHAE, YWHAQ, YWHAZ, YY1, ZAP70, ZAR1L, ZBBX, ZBED1, ZBED11, ZBED4, ZBED5,
ZBED6, ZBED8L, ZBP1, ZBTB1, ZBTB10, ZBTB11, ZBTB12, ZBTB17, ZBTB18, ZBTB20, ZBTB24, ZBTB25, ZBTB26, ZBTB3, ZBTB33, ZBTB34, ZBTB35, ZBTB39, ZBTB4, ZBTB40, ZBTB42, ZBTB43, ZBTB44, ZBTB45, ZBTB48,
ZBTB49, ZBTB5, ZBTB7B, ZBTB7C, ZBTB9, ZC2HC1C, ZC3H10, ZC3H11A, ZC3H12A, ZC3H12D, ZC3H14, ZC3H15, ZC3H18, ZC3H3, ZC3H4, ZC3H6, ZC3H7A, ZC3H7B, ZC3H8, ZC3HAV1, ZC3HC1, ZCCHC10, ZCCHC14, ZCCHC17, ZCCHC2,
ZCCHC4, ZCCHC7, ZCCHC8, ZCCHC9, ZCRB1, ZCWPW1, ZDHHC12, ZDHHC13, ZDHHC14, ZDHHC16, ZDHHC17, ZDHHC18, ZDHHC2, ZDHHC20, ZDHHC23, ZDHHC24, ZDHHC3, ZDHHC4, ZDHHC5, ZDHHC6, ZDHHC7, ZDHHC8, ZDHHC9, ZEB1, ZER1,
ZFAND1, ZFAND2A, ZFAND2B, ZFAND3, ZFAND4, ZFAND5, ZFAT, ZFC3H1, ZFHX2, ZFP14, ZFP30, ZFP36L1, ZFP36L2, ZFP41, ZFP62, ZFP64, ZFP69B, ZFP82, ZFP90, ZFP91, ZFP91-CNTF, ZFPL1, ZFPM1, ZFR, ZFTRAF1,
ZFYVE1, ZFYVE16, ZFYVE21, ZFYVE26, ZFYVE27, ZFYVE28, ZGPAT, ZGRF1, ZHX1, ZHX1-C8orf76, ZHX3, ZKSCAN1, ZKSCAN3, ZKSCAN4, ZKSCAN5, ZKSCAN8, ZMAT2, ZMAT3, ZMAT5, ZMPSTE24, ZMYM1, ZMYM6, ZMYND12, ZMYND19, ZMYND8,
ZNF101, ZNF106, ZNF107, ZNF117, ZNF121, ZNF134, ZNF136, ZNF138, ZNF14, ZNF142, ZNF143, ZNF148, ZNF16, ZNF165, ZNF169, ZNF17, ZNF175, ZNF177, ZNF18, ZNF182, ZNF185, ZNF19, ZNF195, ZNF2, ZNF20,
ZNF200, ZNF202, ZNF207, ZNF212, ZNF213, ZNF217, ZNF219, ZNF223, ZNF23, ZNF232, ZNF236, ZNF24, ZNF248, ZNF250, ZNF251, ZNF254, ZNF26, ZNF260, ZNF263, ZNF273, ZNF275, ZNF276, ZNF277, ZNF280B, ZNF280C,
ZNF280D, ZNF286A, ZNF287, ZNF292, ZNF3, ZNF30, ZNF304, ZNF317, ZNF318, ZNF319, ZNF32, ZNF324, ZNF324B, ZNF326, ZNF331, ZNF337, ZNF343, ZNF346, ZNF354A, ZNF354B, ZNF37A, ZNF382, ZNF384, ZNF391, ZNF394,
ZNF395, ZNF397, ZNF398, ZNF407, ZNF408, ZNF41, ZNF410, ZNF416, ZNF420, ZNF425, ZNF426, ZNF428, ZNF429, ZNF43, ZNF430, ZNF431, ZNF436, ZNF439, ZNF44, ZNF440, ZNF442, ZNF444, ZNF445, ZNF446, ZNF449,
ZNF45, ZNF451, ZNF460, ZNF48, ZNF480, ZNF484, ZNF487, ZNF488, ZNF490, ZNF491, ZNF497, ZNF500, ZNF507, ZNF510, ZNF512, ZNF512B, ZNF513, ZNF514, ZNF517, ZNF518A, ZNF518B, ZNF521, ZNF525, ZNF526, ZNF529,
ZNF530, ZNF540, ZNF543, ZNF546, ZNF548, ZNF549, ZNF550, ZNF552, ZNF554, ZNF555, ZNF558, ZNF559, ZNF561, ZNF563, ZNF567, ZNF569, ZNF57, ZNF570, ZNF571, ZNF573, ZNF575, ZNF576, ZNF579, ZNF580, ZNF581,
ZNF584, ZNF587, ZNF587B, ZNF589, ZNF593, ZNF594, ZNF596, ZNF598, ZNF599, ZNF609, ZNF610, ZNF611, ZNF614, ZNF622, ZNF623, ZNF624, ZNF627, ZNF628, ZNF638, ZNF639, ZNF641, ZNF644, ZNF646, ZNF652, ZNF653,
ZNF655, ZNF664, ZNF668, ZNF669, ZNF670, ZNF670-ZNF695, ZNF671, ZNF672, ZNF674, ZNF680, ZNF683, ZNF684, ZNF687, ZNF688, ZNF689, ZNF691, ZNF695, ZNF696, ZNF7, ZNF70, ZNF700, ZNF703, ZNF704, ZNF706, ZNF707,
ZNF709, ZNF71, ZNF713, ZNF714, ZNF721, ZNF724, ZNF736, ZNF74, ZNF746, ZNF747, ZNF749, ZNF75A, ZNF75D, ZNF76, ZNF761, ZNF764, ZNF765, ZNF766, ZNF768, ZNF77, ZNF771, ZNF773, ZNF774, ZNF775, ZNF776,
ZNF778, ZNF780A, ZNF780B, ZNF782, ZNF783, ZNF784, ZNF786, ZNF788P, ZNF789, ZNF79, ZNF791, ZNF799, ZNF805, ZNF808, ZNF81, ZNF821, ZNF823, ZNF83, ZNF830, ZNF837, ZNF839, ZNF84, ZNF843, ZNF846, ZNF850,
ZNF862, ZNF878, ZNF92, ZNHIT1, ZNHIT2, ZNHIT3, ZNHIT6, ZNRF1, ZNRF2, ZNRF3, ZP1, ZP3, ZPR1, ZRANB2, ZRANB3, ZRSR2, ZSCAN10, ZSCAN2, ZSCAN20, ZSCAN22, ZSCAN23, ZSCAN25, ZSCAN26, ZSCAN29, ZSCAN31,
ZSCAN5A, ZSWIM1, ZSWIM3, ZSWIM6, ZSWIM8, ZSWIM9, ZUP1, ZW10, ZWILCH, ZWINT, ZXDC, ZYG11B, ZZEF1
